Organism: Drosophila melanogaster
Source: FlyEnrichr library GO Molecular Function 2018
Set type: genes annotated to a Gene Ontology molecular function

Genes (34):
- CG10584 (uncharacterized protein)
- CG34195 (uncharacterized protein)
- Smyd5 (SET and MYND domain containing, class 5)
- CG11596 (uncharacterized protein)
- Ntmt (N-terminal methyltransferase)
- bin3 (bicoid-interacting protein 3)
- CG10947 (uncharacterized protein)
- CG8939 (uncharacterized protein)
- CG11475 (uncharacterized protein)
- Mettl4 (Methyltransferase like 4)
- Hen1 (Hen1 methyltransferase)
- Nsun2 (NOP2-Sun domain family, member 2)
- Mrm2 (Mitochondrial rRNA methyltransferase 2)
- CG4161 (uncharacterized protein)
- jhamt (juvenile hormone acid methyltransferase)
- Mettl2 (Methyltransferase like 2)
- csul (capsuleen)
- CG11474 (uncharacterized protein)
- CG11342 (uncharacterized protein)
- CG2921 (uncharacterized protein)
- CG11109 (uncharacterized protein)
- CG1239 (uncharacterized protein)
- Mettl3 (Methyltransferase like 3)
- CG12822 (uncharacterized protein)
- Mt2 (Methyltransferase 2)
- CG8545 (uncharacterized protein)
- CG6415 (uncharacterized protein)
- Trm7-34 (tRNA methyltransferase 7-34)
- CG17219 (uncharacterized protein)
- SmydA-8 (SET and MYND domain containing, arthropod-specific, member 8)
- l(2)10685 (lethal (2) 10685)
- CG14100 (uncharacterized protein)
- Trm7-32 (tRNA methyltransferase 7-32)
- Nsun5 (Nop2/Sun-like domain containing protein 5)

Gene list: methyltransferase activity (GO:0008168)
